# Sin3-type complex

Organism: Macaca mulatta
Source: Gene Ontology annotations
Aspect: cellular component
Evidence codes: IBA biological aspect of ancestor; IEA electronic annotation

Any of a number of evolutionarily conserved histone deacetylase complexes (HDACs) containing a core consisting of a paired amphipathic helix motif protein (e.g. Sin3p in S. cerevisiae, Pst1 in S. pombe or Sin3A in mammals) at least one class I histone deacetylase (e.g. Rpd3p in S. cerevisiae, Clr6 in S. pombe, or HDAC1 and HDAC2 in mammals), and at least one WD40 repeat protein (e.g. Ume1p in S. cerevisiae, Prw1 in S. pombe, or RbAp46 and RbAp48 in mammals). These complexes also contain a variable number of other proteins that direct histone binding, DNA binding, or add other functionality to the complex.

Genes annotated directly (2):
- HDAC2 (histone deacetylase 2): part of, IEA
- HDAC1 (histone deacetylase 1): part of, IEA

Genes annotated directly: part of, IBA; IEA (4):
ING2, PHF12, SIN3A, SUDS3

Genes annotated directly: part of, IBA (6):
SINHCAF, BRMS1L, SAP130, ING1, SIN3B, BRMS1

Identifier: GO:0070822
Parent terms: is a histone deacetylase complex; part of nuclear chromosome; part of chromatin
